GO term: post-transcriptional gene silencing
Species: Homo sapiens
Database: Gene Ontology annotations
Description: The inactivation of gene expression that occurs after transcription.
Identifier: GO:0016441
Synonyms: posttranscriptional gene silencing; PTGS
Parent terms: is a post-transcriptional regulation of gene expression; is a negative regulation of gene expression
Child terms with annotated genes: regulatory ncRNA-mediated post-transcriptional gene silencing (672); global gene silencing by mRNA cleavage (1); target-directed miRNA degradation (5)
Aspect: biological process
Further genes annotated only to more specific terms: 674
Evidence codes: IDA direct assay; IEA electronic annotation; IGI genetic interaction; ISS sequence or structural similarity

Genes annotated directly (6):
- PUM1 (pumilio RNA binding family member 1): involved in, ISS; IEA
- DICER1 (dicer 1, ribonuclease III): involved in, IEA
- GIGYF2 (GRB10 interacting GYF protein 2): involved in, IDA PMID:27157137
- ELAVL1 (ELAV like RNA binding protein 1): involved in, IEA
- CELF1 (CUGBP Elav-like family member 1): involved in, IDA (has input HMOX1) PMID:30508596; ISS (has input HMOX1; occurs in cardiac myoblast) PMID:30508596
- ENDOU (endonuclease, poly(U) specific): involved in, IGI with FB:FBgn0030251 PMID:37803019
